# phospholipid catabolic process

Organism: Saccharomyces cerevisiae S288C
Source: Gene Ontology annotations
Aspect: biological process
Evidence codes: IBA biological aspect of ancestor; IDA direct assay; IEA electronic annotation; IMP mutant phenotype; RCA reviewed computational analysis

The chemical reactions and pathways resulting in the breakdown of phospholipids, any lipid containing phosphoric acid as a mono- or diester.

Genes annotated directly (3):
- ISC1 (inositol phosphosphingolipid phospholipase): involved in, RCA
- PLC1 (phosphatidylinositol phospholipase C): involved in, IMP PMID:7753023; IDA PMID:8395015; RCA
- SPO14 (phospholipase D): involved in, IBA; RCA

Genes annotated directly: involved in, IEA (4):
PLB1 PLB2 PLB3 SPO1

Further genes annotated to more specific terms (5):
- NTE1 (lysophospholipase)
- FMP30 (N-acetylphosphatidylethanolamine-hydrolyzing phospholipase D)
- GDE1 (glycerophosphocholine phosphodiesterase)
- PGC1 (phosphatidylglycerol phospholipase)
- ATG15 (triglyceride lipase ATG15)

Identifier: GO:0009395
Synonyms: phospholipid breakdown; phospholipid catabolism; phospholipid degradation
Parent terms: is a phospholipid metabolic process; is a lipid catabolic process; is a organophosphate catabolic process
Child terms with annotated genes: glycerophospholipid catabolic process (9)
